Organism: Homo sapiens
Source: Gene Ontology annotations
Aspect: biological process
Evidence codes: IDA direct assay; IMP mutant phenotype; ISS sequence or structural similarity

Genes annotated directly (12):
- ADIPOQ (adiponectin, C1Q and collagen domain containing): involved in, ISS
- DUSP7 (dual specificity phosphatase 7): involved in, IDA PMID:9788880
- PTPN1 (protein tyrosine phosphatase non-receptor type 1): involved in, IMP PMID:22045810
- RGS14 (regulator of G protein signaling 14): involved in, ISS
- PTPRJ (protein tyrosine phosphatase receptor type J): involved in, IDA PMID:19494114
- CD300A (CD300a molecule): involved in, IDA PMID:16254138
- AGT (angiotensinogen): involved in, IMP PMID:28283184
- DEFB114 (defensin beta 114): involved in, IMP PMID:23482568
- CDK5RAP3 (CDK5 regulatory subunit associated protein 3): involved in, IMP PMID:21283629
- STK38: involved in, IDA PMID:17906693
- LYN: involved in, ISS
- PAQR3 (progestin and adipoQ receptor family member 3): acts upstream of or within, IDA PMID:17724343

Further genes annotated to more specific terms (7):
- AIDA (axin interactor, dorsalization associated)
- DNAJA1 (DnaJ heat shock protein family (Hsp40) member A1)
- HIPK3
- MAPK8IP1
- NPPA (natriuretic peptide A)
- PDCD4 (programmed cell death 4)
- PTPN22 (protein tyrosine phosphatase non-receptor type 22)

GO term: negative regulation of MAP kinase activity
Any process that stops, prevents, or reduces the frequency, rate or extent of MAP kinase activity.
Identifier: GO:0043407
Synonyms: down regulation of MAPK activity; down-regulation of MAPK activity; downregulation of MAPK activity; negative regulation of mitogen activated protein kinase activity; negative regulation of mitogen-activated protein kinase activity
Parent terms: is a regulation of MAP kinase activity; is a negative regulation of MAPK cascade; is a negative regulation of protein serine/threonine kinase activity
Child terms with annotated genes: negative regulation of JUN kinase activity (7)
